# regulation of translational termination

Organism: Escherichia coli K-12
Source: Gene Ontology annotations
Aspect: biological process
Evidence codes: IEA electronic annotation

Any process that modulates the frequency, rate or extent of translational termination.

Genes annotated directly (1):
- prfC (peptide chain release factor RF3): involved in, IEA

Identifier: GO:0006449
Parent terms: is a regulation of translation; is a regulation of protein-containing complex disassembly
Regulates: regulates translational termination
